Organism: Homo sapiens
Source: miEAA, miRPathDB GO Biological process mature

microRNAs (15):
- hsa-miR-138-5p
- hsa-miR-146a-5p
- hsa-miR-206
- hsa-miR-27a-5p
- hsa-miR-3690
- hsa-miR-378b
- hsa-miR-378c
- hsa-miR-378d
- hsa-miR-378e
- hsa-miR-378f
- hsa-miR-378h
- hsa-miR-378i
- hsa-miR-422a
- hsa-miR-4638-3p
- hsa-miR-494-3p

microRNA set: cellular response to prostaglandin stimulus
